Set: SULFASALAZINE
Species: Homo sapiens
Database: Harmonizome dataset DGIdb Drug Targets 2026
Description: An azobenzene consisting of diphenyldiazene having a carboxy substituent at the 4-position, a hydroxy substituent at the 3-position and a 2-pyridylaminosulphonyl substituent at the 4'-position. (Chemical Entities of Biological Interest Ontology, CHEBI_9334)
Link: https://dgidb.org/results?searchType=drug&searchTerms=SULFASALAZINE
Set type: drug
Association: protein-drug associations by data aggregation and curation
Measurement: association by data aggregation

Genes (26):
ACAT1, CD83, TYMP, MTR, SLC46A1, SLC19A1, HLA-DQB1, NT5E, HLA-B, DHFR, HLA-A, TYMS, G6PD, HLA-DRB1, ALOX5, PTGS1, PTGS2, ABCG2, HIF1A, CYP2D6, PPARG, CYP2C9, HPGD, CYP1A2, CYP3A4,
MAPT
